Organism: Drosophila melanogaster
Source: Gene Ontology annotations
Aspect: biological process
Evidence codes: IEA electronic annotation

Genes annotated directly (2):
- btl (breathless): involved in, IEA
- htl (heartless): involved in, IEA

Further genes annotated to more specific terms (151):
yki, mbc, phtm, Cortactin, dysf, sr, Diap1, sl, Sdc, bbg, Dsor1, dsh, slbo, sfl, Mrtf, tai, mthl1, csw, Septin2, Sos, pbl, tsr, Vang, mim, Rac1,
zip, Crk, pnt, wol, kibra, ena, baz, Burs, Rab7, par-6, dlp, aop, hh, Hakai, kay, dor, sosie, Stat92E, Stam, dop, Rab5, stumps, pnut, Pvr, kug,
CalpB, Ced-12, cnk, stai, Socs36E, Pak3, ksr, cindr, Egfr, shd, Cyfip, fz, dpp, 18w, Ras85D, Sec6, hpo, spi, GMF, kel, kni, N, Sin3A, par-1, Raf,
ex, hop, Lar, spoon, pyr, RhoL, Rala, Rap1, Rho1, mys, LanB1, wts, sqh, Cdc42, twf, Vhl, bnl, Girdin, nudE, Sec5, ab, Vav, drk, cup, Septin1,
AdamTS-A, esg, Dhc64C, upd1, veli, byn, sgl, cpb, mir-989, Sec8, shi, psidin, shg, BicC, Ptpmeg2, Mhc, tj, dome, Pvf1, awd, jeb, EcR, Delta, fog, rk,
jar, kuz, sli, Sec15, usp, rhea, if, Shc, flr, Abi, rols, Lis-1, apt, Dlg5, bun, CASK, Akt, brn, sqd, ru, knrl, Rab11, dally, rib, jing,
egh

GO term: tissue migration
The process in which the population of cells that make up a tissue undergo directed movement.
Identifier: GO:0090130
Parent terms: is a multicellular organismal process
Child terms with annotated genes: mesoderm migration involved in gastrulation (11); epithelium migration (145)
